# T-helper 17 cell differentiation

Organism: Macaca mulatta
Source: Gene Ontology annotations
Aspect: biological process
Evidence codes: IEA electronic annotation

The process in which a relatively unspecialized T cell acquires the specialized features of a T-helper 17 (Th17) cell. A Th17 cell is a CD4-positive, alpha-beta T cell with the phenotype RORgamma-t-positive that produces IL-17.

Genes annotated directly: involved in, IEA (4):
- BATF (basic leucine zipper ATF-like transcription factor)
- ENTPD7 (ectonucleoside triphosphate diphosphohydrolase 7)
- NXPE3 (neurexophilin and PC-esterase domain family member 3)
- RORA (RAR related orphan receptor A)

Further genes annotated to more specific terms (3):
IL6 IRF4 SLAMF6

Identifier: GO:0072539
Parent terms: is a alpha-beta T cell activation involved in immune response; is a T cell differentiation involved in immune response; is a T-helper cell differentiation; part of T-helper 17 type immune response
Child terms with annotated genes: T-helper 17 cell lineage commitment (4)
